Organism: Homo sapiens
Source: GenCC gene-disease validity submissions

Genes (1):
- NKX2-5 (NK2 homeobox 5): supportive (autosomal dominant, Orphanet) PMID:16418214 PMID:25905381

Disease: thyroid ectopia
Identifier: MONDO:0019854
